microRNA set: CLASP1
Species: Homo sapiens
Database: miEAA, miRTarBase mature

microRNAs (63):
hsa-miR-6769b-5p hsa-miR-3119 hsa-miR-6871-3p hsa-miR-4441 hsa-miR-6803-5p hsa-miR-1321 hsa-miR-4270 hsa-miR-4676-3p hsa-miR-548d-3p hsa-miR-548h-3p hsa-miR-6507-3p hsa-miR-1205 hsa-miR-7110-5p hsa-miR-7851-3p hsa-miR-490-3p hsa-miR-548ac hsa-miR-548p hsa-miR-452-5p hsa-miR-6835-5p hsa-miR-6838-3p hsa-miR-4320 hsa-miR-6132 hsa-miR-892c-3p hsa-miR-1909-3p hsa-miR-3620-3p
hsa-miR-8072 hsa-miR-4739 hsa-miR-3960 hsa-miR-548z hsa-miR-6722-3p hsa-miR-504-5p hsa-miR-4766-3p hsa-miR-548as-3p hsa-miR-3065-3p hsa-miR-6752-5p hsa-miR-92a-2-5p hsa-miR-4769-5p hsa-miR-16-5p hsa-miR-8485 hsa-miR-4456 hsa-miR-548bb-3p hsa-miR-1283 hsa-miR-6751-5p hsa-miR-5089-5p hsa-miR-6852-5p hsa-miR-6842-5p hsa-miR-541-3p hsa-miR-6754-5p hsa-miR-4756-5p hsa-miR-6769a-5p
hsa-miR-4654 hsa-miR-5003-5p hsa-miR-6809-5p hsa-miR-122b-3p hsa-miR-3613-3p hsa-miR-4467 hsa-miR-4693-5p hsa-miR-21-3p hsa-miR-383-3p hsa-miR-654-5p hsa-miR-637 hsa-miR-6836-5p hsa-miR-4708-3p
